Organism: Homo sapiens
Source: Harmonizome dataset KEA Substrates of Kinases
Set type: kinase
Association: substrate-kinase associations from low-throughput or high-throughput phosphoproteomics data
Measurement: association by data aggregation

Genes (5):
- INSR (insulin receptor)
- PAK2 (p21 (RAC1) activated kinase 2)
- PDGFRB (platelet derived growth factor receptor beta)
- PRKCD (protein kinase C delta)
- SRC (SRC proto-oncogene, non-receptor tyrosine kinase)

Set: PTPN1
protein tyrosine phosphatase, non-receptor type 1. The protein encoded by this gene is the founding member of the protein tyrosine phosphatase (PTP) family, which was isolated and identified based on its enzymatic activity and amino acid sequence. PTPs catalyze the hydrolysis of the phosphate monoesters specifically on tyrosine residues. Members of the PTP family share a highly conserved catalytic motif, which is essential for the catalytic activity. PTPs are known to be signaling molecules that regulate a variety of cellular processes including cell growth, differentiation, mitotic cycle, and oncogenic transformation. This PTP has been shown to act as a negative regulator of insulin signaling by dephosphorylating the phosphotryosine residues of insulin receptor kinase. This PTP was also reported to dephosphorylate epidermal growth factor receptor kinase, as well as JAK2 and TYK2 kinases, which implicated the role of this PTP in cell growth control, and cell response to interferon stimulation. Two transcript variants encoding different isoforms have been found for this gene. [provided by RefSeq, Jul 2013] (NCBI Entrez Gene Database, 5770)
Link: http://www.ncbi.nlm.nih.gov/gene/5770
